Organism: Homo sapiens
Source: Harmonizome dataset Pathway Commons Protein-Protein Interactions
Set type: interacting protein
Association: protein-protein associations from low-throughput or high-throughput protein-protein interaction data
Measurement: association by data aggregation

Genes (66):
AXIN1 BTRC CBX4 CDKN1B CHMP4B CREB1 CREBBP CTBP1 CUL1 CXCL1 DAXX DCAF7 DDX39A DDX39B DYRK1A DYRK1B EP300 FBXO3 FBXW7 FHL2 H2BC21 HMGA1 KAT2B MAP3K1 MAP3K7
MBP MDM2 MECP2 MEF2C MKNK1 MYB MYBL1 MYBL2 NKX2-1 NKX2-5 NKX3-1 NLK PAX6 PML PTCH1 RANBP9 RUNX1 SENP1 SENP2 SIAH1 SIAH2 SKI SMAD1 SMAD2 SMAD3
SP100 SUMO1 SUMO2 SUMO3 TAB1 TAB2 TLE1 TP53 TP53INP1 TP63 TP73 TRADD UBC UBE2I WSB1 ZBTB4

Gene set: HIPK2
homeodomain interacting protein kinase 2. This gene encodes a conserved serine/threonine kinase that is a member of the homeodomain-interacting protein kinase family. The encoded protein interacts with homeodomain transcription factors and many other transcription factors such as p53, and can function as both a corepressor and a coactivator depending on the transcription factor and its subcellular localization. Multiple transcript variants encoding different isoforms have been found for this gene. [provided by RefSeq, Nov 2011] (NCBI Entrez Gene Database, 28996)
Link: http://www.ncbi.nlm.nih.gov/gene/28996
